Organism: Homo sapiens
Source: Harmonizome dataset CellMarker Gene-Cell Type Associations
Set type: cell type
Association: gene-cell type associations by data aggregation
Measurement: association by data aggregation

Genes (11):
CLEC10A, NFKBIA, KLRC1, OSM, HLA-DOB, CTSS, NKG7, TPSAB1, S100A8, CD1C, S100A9

Set: Myeloid cell_Colon_Human
Myeloid cell cell from Colon tissue from Human (CL_0000763) (CellMarker)
